# positive regulation of metaphase/anaphase transition of cell cycle

Organism: Homo sapiens
Source: Harmonizome dataset GO Biological Process Annotations 2023
Set type: biological process
Association: gene-biological process associations from curated gene annotations
Measurement: association by literature curation

Any process that activates or increases the frequency, rate or extent of metaphase/anaphase transition of cell cycle. (Gene Ontology, GO_1902101)

Genes (12):
CUL3 CDC23 CDC16 RB1 ESPL1 CDC20 ANAPC5 UBE2C ANAPC11 DLGAP5 ANAPC7 NSMCE2

Link: http://amigo.geneontology.org/amigo/term/GO_1902101
